Pathway: Refsum disease pathway
Species: Homo sapiens
Database: Rat Genome Database Pathway Ontology annotations
Description: An autosomal recessive disorder due to alterations in peroxisomal metabolic pathways manifesting in hearing loss and impaired vision.
Identifier: PW:0001705
Synonyms: Heredopathia atactica polyneuritiformis pathway; HMSN type IV pathway; HSMN IV pathway; Refsum's disease pathway
Parent terms: is a inborn error of brain metabolic pathway
Evidence codes: EXP inferred from experiment

Genes annotated directly: EXP from SMPDB (6):
ABCD2, HACL1, ABCD1, ALDH3A2, PHYH, SLC27A2
